Organism: Caenorhabditis elegans
Source: WormEnrichr library GO Biological Process AutoRIF Predicted zscore
Set type: genes predicted for the term from their co-expression with genes already linked to it

Genes (200):
aat-5, abts-3, ace-2, acs-17, acy-3, aex-3, ampd-1, arrd-17, atgp-1, B0302.5, bam-2, bar-1, C07E3.3, C14A4.12, C18B2.4, C26D10.6, C34F6.10, C44H9.5, camt-1, catp-1, catp-7, ccch-1, cccp-1, cdk-14, cdka-1,
ceh-18, cest-26, ckr-2, clh-1, clip-1, clp-4, cpna-1, crim-1, daf-5, DH11.5, dlk-1, dnbp-1, dyc-1, dyn-1, egl-10, egl-15, egl-19, egl-44, egl-8, ets-4, exc-5, exc-7, F09F7.5, F21D12.3, F26F12.3,
F28C1.3, F32B5.6, F32B5.7, F40A3.1, F40F8.5, F46G10.2, F49E2.2, fbxl-1, frm-7, gei-1, gfrl-1, gid-2, gpcp-1, H10E21.5, hda-4, hif-1, hir-1, hlh-11, hlh-30, ifbp-1, ifo-1, igeg-1, inx-1, ipla-7, ist-1,
itx-1, jph-1, jun-1, K02A6.3, K03A11.5, K05F1.6, kcc-2, kin-1, kin-2, kin-29, klc-2, klf-1, klp-4, lec-3, let-756, lev-10, lfe-2, lim-9, lin-14, lin-18, lin-59, M04C3.1, marc-5, mbl-1, mef-2,
mfsc-1, mgl-2, mlk-1, mpz-1, mrp-1, msi-1, ncr-1, ncs-2, nep-11, nep-2, nep-21, nep-26, nfki-1, nhr-1, nhr-14, nhr-3, nhr-45, nhr-5, nhr-88, nhx-4, nkb-3, nlp-14, nlp-8, npr-28, nrx-1,
olrn-1, par-1, pat-12, pde-4, pde-6, pdfr-1, pes-4, pes-7, pitp-1, plc-1, plc-2, pqm-1, pry-1, ptl-1, ptp-1, pxl-1, R05G6.10, R06C1.6, R11F4.1, ras-1, rbf-1, rfip-1, rpy-1, rskn-2, saeg-1,
seb-3, sem-4, sipa-1, sma-9, soc-2, sod-4, spv-1, srr-4, sup-1, swt-1, syx-2, T01E8.1, T07F12.4, T12A7.2, T13H5.1, T19D12.6, T23F2.2, T27F6.8, tax-6, tep-1, tmem-184, tom-1, tpa-1, tps-1, tps-2,
trak-1, twk-8, unc-1, unc-10, unc-103, unc-13, unc-14, unc-2, unc-36, unc-43, unc-49, unc-53, unc-64, unc-73, unc-82, unc-9, unk-1, vhp-1, W06H8.6, xbx-5, Y43E12A.2, ZC190.4, ZC581.9, zfh-2, ZK470.2

Set: defense response to Gram-negative bacterium (GO:0050829)
